Adh5
Mus musculus, miEAA, NPInter precursor

microRNAs (3):
mmu-mir-200b, mmu-mir-455, mmu-mir-494
